Organism: Bos taurus
Source: Gene Ontology annotations
Aspect: cellular component
Evidence codes: IEA electronic annotation; ISS sequence or structural similarity

Genes annotated directly (2):
- NOL11 (nucleolar protein 11): part of, IEA; ISS
- UTP4 (UTP4 small subunit processome component): part of, IEA

GO term: t-UTP complex
A protein complex that forms a subcomplex of the 90S preribosome and is required for the subsequent assembly of the rest of the preribosome. In S. cerevisiae, it is composed of Utp5p, Utp4p, Nan1p, Utp8p, Utp9p, Utp10 and Utp15p.
Identifier: GO:0034455
Synonyms: Nan1p-containing subcomplex of 90S preribosome
Parent terms: is a nuclear protein-containing complex; part of nucleolus
